microRNA set: Ireb2
Species: Mus musculus
Database: miEAA, NPInter mature

microRNAs (13):
- mmu-miR-101b-3p
- mmu-miR-144-3p
- mmu-miR-145a-3p
- mmu-miR-17-3p
- mmu-miR-183-3p
- mmu-miR-1933-3p
- mmu-miR-200b-3p
- mmu-miR-200c-3p
- mmu-miR-20b-3p
- mmu-miR-429-3p
- mmu-miR-433-3p
- mmu-miR-6240
- mmu-miR-707
